# MYCL (MYCL proto-oncogene, bHLH transcription factor)

Organism: Homo sapiens
Source: ChEA3 tissue library, heart
Content: genes co-expressed with the factor in samples of this tissue

Co-expressed genes (300):
ARSL, KNOP1, ZNF761, SLC37A4, SGO1, CENPV, ZNF525, ZNF232, RP11-113C12.4, XKR7, FAM86DP, CCNF, RP11-15H20.8, GLYATL1, DTNB, GNPNAT1, MAL2, COCH, TMEM254, LEMD1, ZC3H12B, TTF2, BEND3, CFAP91, ZNF600,
EAF1, RIPK4, FAM86B1, CENPN, E2F5, DONSON, ANKEF1, ZNF608, RBM47, BAALC, TUBA1B, OIP5, ZKSCAN2, RP13-726E6.2, XKR5, CHRNA5, KCTD14, FGF10, DGKK, SPIN4, OR7E12P, ZNF778, TRIM17, KHDRBS2, RPP38,
PGA5, API5, EBPL, UNC119B, AC007875.2, MYB, HSPA14, PRKX, ZNF701, PA2G4, ALOX12P2, ENPP7P8, EFS, PSPC1, CDC123, BMS1, WRN, CSNK2A1, DGUOK, WDR77, FAM86C1P, RAB40A, TAF1A, DHX57, CKS1B,
DDX19B, SEPTIN3, RNF2, GLUD2, RBM4B, USP10, SCG3, SASS6, TIAM2, LRRC37A9P, ZNF613, SYNE4, ZNF625, ZNF702P, WNT3, FAM86B3P, C5orf34, ZNF286B, CHST6, PRIM2, HNRNPU, FBXW8, GTF3C2, FABP7, IPO5P1,
BCR, ENPP7P2, RP11-167N24.3, HAUS5, WDR89, BICD1, CRISPLD1, DNMBP, HNRNPA1L3, CHRNB4, KAZN, ANKRD18CP, DCP1A, NVL, ADAM28, TJP3, ZNF273, KDM4D, ZNF876P, H2BC12, FAM149B1, GPN1, RPS10, TCTN2, TMC7,
ALG10, SCN8A, NOL10, MED6, SIAH1, PARG, CLUHP3, TRPV6, TUBBP5, HNRNPA1L2, CDC14A, ZNF28, PGA3, YAP1, RNF26, CTD-2116N17.1, DEPDC1B, HAUS2, ZBTB35, LRRC37BP1, NOS2, CAPN9, ZNF649, CCDC33, GRM3,
ZKSCAN7, SNX10, BCRP3, ANKRD13C-DT, APOBEC3F, SUV39H1, RNF32, SLC18A2, TNFRSF13C, OBI1, TUBA1C, NUP37, EXOSC10, BEST4, CCDC18, PHKG2, POLD3, GRPR, EDRF1, SPMIP5, MDC1, C21orf91, ZNF845, ERVK3-1, HLA-DPB2,
RP11-465B22.3, FAM86EP, OVOS2P, VSIG10, GRTP1, CLVS2, DNAH14, DNAAF4, TPM3P9, POLR1E, RCAN3, P3H2, TMEM128, USP3, UGT3A2, ZSCAN32, HELLS, ZNF816, CSNK1G1, CDK2, NIFK, BCRP2, CFAP92, SALL4, MTERF1,
ZYG11A, ABCC6P1, ASRGL1, GALNT7, B3GALT5, HMGB1P21, NCAPG, FAM86JP, MACC1, ZNF786, RP11-1277A3.2, EXO5, STAM, WWOX, B4GALT4, SUZ12P1, OCLN, RP11-303G3.6, CEP152, SORD2P, KIF27, VENTX, LRRC74BNL, TCF7L2, ASXL3,
MRPS31P5, RCL1, CHMP1B2P, MYG1, SLX4, NUS1, ZCCHC18, TMEM132B, DET1, SLC12A5, PDXDC1, NOP14, BACH2, BRD3OS, RP5-1065J22.4, PAX9, ZNF286A, EIF4E2, ENPP7P1, IQCH, ITLN2, CCDC150P1, NBPF3, BICDL2, SLC35F4,
SYCP2L, SORD, CCKBR, NKD1, NARS2, PCTP, IFT70B, ZNF322, MIS12, NOB1, ATP6AP1L, RECQL4, TRIM71, AC008132.13, BRI3BP, POLR1H, NBPF1, RPL13AP7, ZC3H10, CDCA7, ODF2, MTTP, BPHL, CASK, B4GALT6,
KCP, SALL1, ZNRF2P2, PCBP2, STXBP4, OVOL2, LRRC37B, SMAD1, STRBP, NUP50, CALCB, NFATC3, SAPCD2, IQANK1, LEF1, RP11-467J12.4, SLC25A15, RP3-337H4.6, MYADM, RCC2, AP000350.6, CASP8AP2, NANP, DGCR5, GPR55
